# PMC3439136 F3

Organism: Homo sapiens
Source: Enrichr library PFOCR Pathways 2023
Set type: genes read from a pathway figure of a published paper
Resource: https://pfocr.wikipathways.org/

Genes (18):
RPL23A, MCM7, RPL17, RACK1, RPL37A, RPL6, RPL32, EGFR, RPL27, RPL3, RPL17-PS8, RPS20, PVR, RPS18, RPL6L, RPL9, RPL30, RPL32P4

Study: PMC3439136
